# Alopecia, Male Pattern

Organism: Homo sapiens
Source: Enrichr library DisGeNET
Set type: genes associated with a disease
Resource: https://www.disgenet.org

Genes (30):
LEP HDAC9 AGA CYP17A1 GGCT SRD5A2 VDR MTHFR CRH ZFP36 ZDHHC13 HR WNT4 CD200 SRD5A1 BRD4 NFE2L2 ABCC2 PARP1 VCAN CD34 CNBP AR IGF1 CDKN2A
EDA2R DMPK TNFRSF10A DKK1 SUPV3L1
